Set: voltage-gated chloride channel activity
Species: Homo sapiens
Database: Harmonizome dataset GO Molecular Function Annotations
Description: Catalysis of the transmembrane transfer of a chloride ion by a voltage-gated channel. A voltage-gated channel is a channel whose open state is dependent on the voltage across the membrane in which it is embedded. (Gene Ontology, GO_0005247)
Link: http://amigo.geneontology.org/amigo/term/GO:0005247
Set type: molecular function
Association: gene-molecular function associations from curated gene annotations
Measurement: association by literature curation

Genes (10):
- CLCN7 (Cl-/H+ antiporter 7)
- CLCN1 (chloride voltage-gated channel 1)
- CLCNKA (chloride voltage-gated channel Ka)
- CLCNKB (chloride voltage-gated channel Kb)
- CLCN4 (Cl-/H+ antiporter 4)
- CLCN6 (Cl-/H+ antiporter 6)
- CLCN2 (chloride voltage-gated channel 2)
- CLCN3 (Cl-/H+ antiporter 3)
- ANO6 (anoctamin 6)
- CLCN5 (Cl-/H+ antiporter 5)
